positive regulation of white fat cell proliferation
Gallus gallus, Gene Ontology annotations

Any process that activates or increases the rate or extent of white fat cell proliferation.

Identifier: GO:0070352
Synonyms: positive regulation of white adipocyte proliferation; positive regulation of white adipose cell proliferation; up regulation of white fat cell proliferation; up-regulation of white fat cell proliferation; upregulation of white fat cell proliferation
Parent terms: is a positive regulation of fat cell proliferation; is a regulation of white fat cell proliferation
Regulates: positively regulates white fat cell proliferation
Aspect: biological process
Evidence codes: IEA electronic annotation

Genes annotated directly (1):
- VSTM2A (V-set and transmembrane domain containing 2A): involved in, IEA
